Organism: Caenorhabditis elegans
Source: Alliance of Genome Resources disease annotations
Evidence codes: IEA electronic annotation

Associated genes (1):
- ZC434.4 (Ribosomal RNA-processing protein 7 homolog): implicated via orthology, IEA based on RRP7A (Hsa)

Disease: primary autosomal recessive microcephaly 28
A primary autosomal recessive microcephaly that is characterized by reduced head size (down to -8 SD) and variably impaired intellectual development apparent from early childhood and that has material basis in homozygous mutation in the RRP7A gene on chromosome 22q13.
Identifier: DOID:0051039
Synonyms: MCPH28
Parent terms: is a autosomal recessive primary microcephaly
